Organism: Homo sapiens
Source: Enrichr library Enrichr Libraries Most Popular Genes
Set type: genes that appear most often in gene set libraries or data types
Resource: http://amp.pharm.mssm.edu/Enrichr

Genes (102):
- ZBTB8B (zinc finger and BTB domain containing 8B)
- KIR3DX1 (killer cell immunoglobulin like receptor, three Ig domains X1 (pseudogene))
- ADAMTSL3 (ADAMTS like 3)
- CTC-281F24.3
- GRK2 (G protein-coupled receptor kinase 2)
- PCDHB1 (protocadherin beta 1)
- TRIM28 (tripartite motif containing 28)
- RNFT2 (ring finger protein, transmembrane 2)
- STRN4 (striatin 4)
- FZD3 (frizzled class receptor 3)
- ZDHHC15 (zDHHC palmitoyltransferase 15)
- ZNF716 (zinc finger protein 716)
- STMN1 (stathmin 1)
- ZBTB25 (zinc finger and BTB domain containing 25)
- C2orf92 (chromosome 2 open reading frame 92)
- NUGGC (nuclear GTPase, germinal center associated)
- KHSRP (KH-type splicing regulatory protein)
- MYO9B (myosin IXB)
- FAM221A (family with sequence similarity 221 member A)
- ZBTB8A (zinc finger and BTB domain containing 8A)
- PPP6R1 (protein phosphatase 6 regulatory subunit 1)
- TSLIG3C (tRNA splicing ligase complex subunit 3C)
- PTBP1 (polypyrimidine tract binding protein 1)
- CA5A (carbonic anhydrase 5A)
- C4orf36 (chromosome 4 open reading frame 36)
- ZNF714 (zinc finger protein 714)
- HDAC2 (histone deacetylase 2)
- ZNF891 (zinc finger protein 891)
- TTC3 (tetratricopeptide repeat domain 3)
- AC110926.4
- SCAF1 (SR-related CTD associated factor 1)
- SCRIB (scribble planar cell polarity protein)
- TMEM116 (transmembrane protein 116)
- OLA1P3 (OLA1 pseudogene 3)
- CTD-2521M24.4
- ZNF665 (zinc finger protein 665)
- TUBA1A (tubulin alpha 1a)
- PRRC2A (proline rich coiled-coil 2A)
- PGBD4 (piggyBac transposable element derived 4)
- OR7D2 (olfactory receptor family 7 subfamily D member 2)
- PKD1L2 (polycystin 1 like 2 (gene/pseudogene))
- MCF2L2 (MCF.2 cell line derived transforming sequence-like 2)
- TRIM73 (tripartite motif containing 73)
- MAP2 (microtubule associated protein 2)
- YWHAQP5 (YWHAQ pseudogene 5)
- RP11-111M22.2
- ATXN2L (ataxin 2 like)
- ZNF506 (zinc finger protein 506)
- CCDC122 (coiled-coil domain containing 122)
- ZNF382 (zinc finger protein 382)
- CXADR (CXADR cell adhesion molecule)
- ZNF793 (zinc finger protein 793)
- NREP (neuronal regeneration related protein)
- RP11-307A17.2
- SENP3 (SUMO specific peptidase 3)
- LMNB2 (lamin B2)
- U2AF2 (U2 small nuclear RNA auxiliary factor 2)
- AP006285.2
- C2orf81 (chromosome 2 open reading frame 81)
- MORN3 (MORN repeat containing 3)
- PCNX3 (pecanex 3)
- ARHGDIA (Rho GDP dissociation inhibitor alpha)
- GTF2IRD2 (GTF2I repeat domain containing 2)
- SRGAP3 (SLIT-ROBO Rho GTPase activating protein 3)
- AP4S1 (adaptor related protein complex 4 subunit sigma 1)
- HNRNPL (heterogeneous nuclear ribonucleoprotein L)
- ZNF674 (zinc finger protein 674)
- ZNF333 (zinc finger protein 333)
- AP006285.1
- CBX5 (chromobox 5)
- AC156455.2
- MAZ (MYC associated zinc finger protein)
- NPFFR1 (neuropeptide FF receptor 1)
- CFAP97D1 (CFAP97 domain containing 1)
- KDM5C (lysine demethylase 5C)
- LINC02210 (long independently transcribed non-coding RNA 2210)
- RO60 (Ro60, Y RNA binding protein)
- FAM228B (family with sequence similarity 228 member B)
- IZUMO2 (IZUMO family member 2)
- FBRS (fibrosin)
- DPYSL2 (dihydropyrimidinase like 2)
- PDE4C (phosphodiesterase 4C)
- ZNF969P (zinc finger protein 969, pseudogene)
- SF1 (splicing factor 1)
- MORF4L1 (mortality factor 4 like 1)
- SPATA6L (spermatogenesis associated 6 like)
- ZNF26 (zinc finger protein 26)
- HCAR1 (hydroxycarboxylic acid receptor 1)
- RP5-1000K24.2
- SRRM2 (serine/arginine repetitive matrix 2)
- TMEM213 (transmembrane protein 213)
- INPPL1 (inositol polyphosphate phosphatase like 1)
- F2RL3 (F2R like thrombin or trypsin receptor 3)
- ZNF814 (zinc finger protein 814)
- ZNF99 (zinc finger protein 99)
- TAOK2 (TAO kinase 2)
- ZNF713 (zinc finger protein 713)
- ZNF8 (zinc finger protein 8)
- EIF4G1 (eukaryotic translation initiation factor 4 gamma 1)
- HNRNPUL1 (heterogeneous nuclear ribonucleoprotein U like 1)
- ANAPC2 (anaphase promoting complex subunit 2)
- ASB3 (ankyrin repeat and SOCS box containing 3)

Set: ARCHS4 TFs Coexp
